Phenotype: abnormal optic cup morphology
Species: Mus musculus
Database: Mouse Genome Informatics, Mammalian Phenotype annotations of single-gene genotypes
Description: any structural anomaly of double walled structure formed by expansion and invagination of the distal end of the optic vesicle that develops into the pigmented and neuronal layers of the retina, with the mouth of the optic cup developing into the pupil of the eye
Identifier: MP:0004269
Synonyms: abnormal eye cup morphology; abnormal eyecup morphology; abnormal ocular cup morphology; abnormal ophtalmic cup morphology
Parent terms: is a abnormal eye development
Child terms with annotated genes: absent optic cup (1)

Genes whose perturbation gives this phenotype (43):
- Prrc2b (proline-rich coiled-coil 2B): Prrc2b<tm1a(EUCOMM)Wtsi>/Prrc2b<tm1a(EUCOMM)Wtsi>
- Chtop (chromatin target of PRMT1): Chtop<tm1a(EUCOMM)Wtsi>/Chtop<tm1a(EUCOMM)Wtsi>
- Rax (retina and anterior neural fold homeobox): Rax<tm1Mjam>/Rax<tm1Mjam> PMID:9177348; Rax<ey1>/Rax<ey1> PMID:6201404
- Smg9 (SMG9 nonsense mediated mRNA decay factor): Smg9<tm1b(EUCOMM)Wtsi>/Smg9<tm1b(EUCOMM)Wtsi>
- Nsun2 (NOL1/NOP2/Sun domain family member 2): Nsun2<tm1a(EUCOMM)Wtsi>/Nsun2<tm1a(EUCOMM)Wtsi>
- Traf6 (TNF receptor-associated factor 6): Traf6<tm2a(EUCOMM)Wtsi>/Traf6<tm2a(EUCOMM)Wtsi>
- Setd5 (SET domain containing 5): Setd5<tm1a(EUCOMM)Wtsi>/Setd5<+>
- Vsx2 (visual system homeobox 2): Vsx2<or-J>/Vsx2<or-J> PMID:827941
- Morc2a (microrchidia 2A): Morc2a<em1(IMPC)Wtsi>/Morc2a<em1(IMPC)Wtsi>
- Polb (polymerase (DNA directed), beta): Polb<tm1a(KOMP)Wtsi>/Polb<tm1a(KOMP)Wtsi>
- Fzd5 (frizzled class receptor 5): Fzd5<tm1Mmt>/Fzd5<tm1Mmt> PMID:18489003
- Rpl24 (ribosomal protein L24): Rpl24<Bst>/Rpl24<+> PMID:10049578
- Psph (phosphoserine phosphatase): Psph<tm1a(EUCOMM)Hmgu>/Psph<tm1a(EUCOMM)Hmgu>
- Tcm (total cataract with microphthalmia): Tcm/Tcm PMID:16104381
- Rab23 (RAB23, member RAS oncogene family): Rab23<opb>/Rab23<opb> PMID:7720556
- Alx1 (ALX homeobox 1): Alx1<em1Jian>/Alx1<em1Jian> PMID:35127681
- Col4a2 (collagen, type IV, alpha 2): Col4a2<em1(IMPC)Wtsi>/Col4a2<em1(IMPC)Wtsi>
- Hmgxb3 (HMG box domain containing 3): Hmgxb3<tm1a(EUCOMM)Wtsi>/Hmgxb3<tm1a(EUCOMM)Wtsi>
- Actn4 (actinin alpha 4): Actn4<tm1a(EUCOMM)Wtsi>/Actn4<tm1a(EUCOMM)Wtsi>
- Cirsr (corepressor of RBPJ and splicing regulator): Cir1<tm3a(KOMP)Wtsi>/Cir1<tm3a(KOMP)Wtsi>
- Pax6 (paired box 6): Pax6<Sey>/Pax6<+> PMID:1684639; Pax6<Sey-Neu>/Pax6<tm1.1Zkoz> PMID:24523460
- Arid1a (AT-rich interaction domain 1A): Arid1a<m1Mag>/Arid1a<m1Mag> PMID:23129809
- Dhx35 (DEAH-box helicase 35): Dhx35<tm1b(EUCOMM)Wtsi>/Dhx35<tm1b(EUCOMM)Wtsi>
- H13 (histocompatibility 13): H13<tm1b(KOMP)Wtsi>/H13<tm1b(KOMP)Wtsi>
- Rpgrip1l (Rpgrip1-like): Rpgrip1l<tm1a(EUCOMM)Wtsi>/Rpgrip1l<tm1a(EUCOMM)Wtsi>
- Crim1 (cysteine rich transmembrane BMP regulator 1): Crim1<Gt(KST264)Byg>/Crim1<Gt(KST264)Byg> PMID:17106887
- egl2: egl2/egl2
- B9d2 (B9 protein domain 2): B9d2<tm1a(EUCOMM)Wtsi>/B9d2<tm1a(EUCOMM)Wtsi>
- Mitf (melanogenesis associated transcription factor): Mitf<Mi>/Mitf<Mi> PMID:4963367; Mitf<Mi-wh>/Mitf<Mi-wh> PMID:4963367; Mitf<Mi-Mee>/Mitf<Mi-Mee>
- Mybphl (myosin binding protein H-like): Mybphl<tm1a(KOMP)Wtsi>/Mybphl<tm1a(KOMP)Wtsi>
- Hesx1 (homeobox gene expressed in ES cells): Hesx1<tm1Icar>/Hesx1<tm1Icar> PMID:9620767
- Phc1 (polyhomeotic 1): Phc1<tm1Os>/Phc1<tm1Os> PMID:9367423
- Sh3pxd2a (SH3 and PX domains 2A): Sh3pxd2a<tm1b(EUCOMM)Wtsi>/Sh3pxd2a<tm1b(EUCOMM)Wtsi>
- Gli3 (GLI-Kruppel family member GLI3): Gli3<Xt>/Gli3<Xt> PMID:6049666
- Cyp11a1 (cytochrome P450, family 11, subfamily a, polypeptide 1): Cyp11a1<tm1b(EUCOMM)Hmgu>/Cyp11a1<tm1b(EUCOMM)Hmgu>
- Ehbp1l1 (EH domain binding protein 1-like 1): Ehbp1l1<tm1a(EUCOMM)Wtsi>/Ehbp1l1<tm1a(EUCOMM)Wtsi>
- Cert1 (ceramide transporter 1): Cert1<tm1a(KOMP)Wtsi>/Cert1<tm1a(KOMP)Wtsi>
- Ssr2 (signal sequence receptor, beta): Ssr2<tm1b(EUCOMM)Wtsi>/Ssr2<tm1b(EUCOMM)Wtsi>
- Atp11a (ATPase, class VI, type 11A): Atp11a<tm1a(KOMP)Wtsi>/Atp11a<tm1a(KOMP)Wtsi>
- Brd2 (bromodomain containing 2): Brd2<em1(IMPC)Wtsi>/Brd2<em1(IMPC)Wtsi>
- Shh (sonic hedgehog signaling molecule): Shh<tm1Chg>/Shh<tm1Chg> PMID:8837770
- Brd1 (bromodomain containing 1): Brd1<tm1Hko>/Brd1<tm1Hko> PMID:21753189
- Trim45 (tripartite motif-containing 45): Trim45<tm1a(KOMP)Wtsi>/Trim45<tm1a(KOMP)Wtsi>

Further genes annotated to more specific terms (1):
Gas2l2
